Organism: Homo sapiens
Source: ChEA3 tissue library, heart
Content: genes co-expressed with the factor in samples of this tissue

Co-expressed genes (300):
PRLR, ADGRL3, TRPM3, ERBB4, SLC26A7, ZNF492, FAT1, RPL17P19, FAT4, NRK, FOLH1, ZNF704, MTRNR2L11, SEMA3D, GRIA2, C3orf70, ZNF99, OPCML, CCDC88A, KLF12, DCHS2, GAS2L3, ZNF594, FAM111B, CNTRL,
CNTLN, DACH1, GRM7, CSRNP3, GABRB2, N4BP2, TOP2B, KCNQ3, MTCO1P46, PPP1R9A, GPRIN3, COL6A6, GTF2F2P1, ASPM, H1-1, CNKSR3, ZNF559, PCM1, COL21A1, RP11-1264N5.1, ZNF736, OGN, ANKRD36, COL24A1, ZNF726,
ANLN, CRYBG3, DNAH7, GPSM2, KLHL13, ATF7IP, BLTP1, SPEF2, HYDIN2, TRPC6, ZNF662, LRFN5, MLH3, CEP192, DGKH, SP4, FREM1, IL17RD, RNF144A, PYGO1, ROBO2, LRRC37A4P, CTNNB1, FRAS1, ZNF367,
STAG1, RP11-365D23.2, CENPC, ZNF354B, CENPF, RANBP17, RP11-415I12.2, DNAH6, BMP3, ZNF300P1, SYNE2, ANKRD36C, GAB1, SENP7, KIAA0825, ZNF300, VAV3, LRP6, ESCO2, FIGNL1, PCDH9, TBL1XR1, FCRL5, STK33, TUT4,
POPDC1, BARD1, TIGD1, PANK3, SAMM50P1, LNX2, DLC1, FRMD4B, IL1RAPL1, MBOAT1, MMP16, SACK1A, ZFYVE16, TIA1, NOTCH2NLA, TBC1D32, CDH7, INTU, WDFY3, INPP4B, SYCP2, ZFP3, SEMA5A, SLF1, GUCY1A2,
NBPF19, ZNF562, CCDC144BP, RPL35AP31, CCDC14, SCAF11, NBPF10, TOP2A, ZNF644, TMTC2, MIB1, RTKN2, APC, TMPO, EEIG2, UBR1, XRCC2, PBK, ZNF254, TMEM72, WDR76, L3MBTL4, FBXO15, ZNF84, ZNF354C,
RTTN, ZBTB41, LPP, PRND, ATAD2B, ZC3H11D, CBLN4, ZNF680P1, PDS5B, CUBN, EDNRA, ZNF418, IKZF2, TBX20, DNAH11, KCNB2, MAGI2, TMPRSS4, GAS2, MYO9A, ARMC3, ERVW-1, TSBP1, MBD5, SETX,
ERCC6L2, NCKAP5, PKN2, IQCF3, BIRC6, KIF14, KCNA4, BDP1, HFM1, AC026348.1, SYTL2, ZNF292, ZNF678, SLC27A6, LCORL, ZNF572, ZBTB10, NBAS, MACF1, UNC5C, CORIN, JMJD1C, ANKRD50, RBL1, RAPGEF2,
NLGN1, RP11-749H20.3, TRMT9B, AC000367.1, TASOR, SMAD5, IFT88, PCDH15, ARL5B, PTBP2, GEN1, ATM, ZNF776, DNAH12, ADAM32, CCDC102B, STRIP2, CLEC2D, CDK6, GRIK1, ZFP14, CENPE, MECOM, CDKAL1, KMT2C,
ZNF248, PGBD2, LIN7A, MATR3, DDX17, HBG2, LRRTM3, NOTCH2, CCDC30, CEP350, LRRIQ1, ZNF772, RP11-311B14.1, PSD3, ZNF250, NBPF14, MIS18BP1, DEPDC1, DELEC1, PDIK1L, HECTD2, NAB1, CHRNA7, GLP1R, NXNL2,
EPPIN, RP11-22B10.3, ZNF518B, TMC2, C1QTNF3, FANCL, SPICE1, RP11-849F2.7, ITGB8, CSMD3, QSER1, EFHC1, MPDZ, SHROOM3, MB21D2, CCDC122, NEXMIF, POU5F2, GPRASP3, ZNF480, MPHOSPH9, LNPEP, IPCEF1, GCSAML, ZNF91,
TRAPPC3L, CCN4, BCL11A, ZNF521, PTAR1, CLDN20, ATE1, ELF5, MMS22L, UTRN, DYNC2H1, REV3L, AKAP5, LCLAT1, BNIP3P40, DACH2, MTRNR2L8, VPS54, ARHGAP5, CDK4P1, ZNF132, RP11-10L12.2, ESRRG, PIBF1, HECTD1

Transcription factor: PEG3 (paternally expressed 3)
